Organism: Bos taurus
Source: Gene Ontology annotations
Aspect: biological process
Evidence codes: IEA electronic annotation

Genes annotated directly (2):
- NEDD4 (NEDD4 E3 ubiquitin protein ligase): involved in, IEA
- TPR (translocated promoter region, nuclear basket protein): involved in, IEA

Further genes annotated to more specific terms (33):
AKT1 BAG3 CAMK1 CDH1 CHP2 CPSF6 DHX9 ECT2 EFCAB7 EP300 HCLS1 HDAC3 JUP LEP MLLT6 NCBP2 NRDE2 PIK3R1 PIK3R2 PRKCD PRKD1 PTPN22 RBM22 RIOK2 SFN
SIRT6 TARDBP TGFB1 TRIM28 XPO4 YWHAE ZC3H12A ZPR1

GO term: positive regulation of nucleocytoplasmic transport
Any process that activates or increases the frequency, rate or extent of the directed movement of substances between the nucleus and the cytoplasm.
Identifier: GO:0046824
Synonyms: up regulation of nucleocytoplasmic transport; up-regulation of nucleocytoplasmic transport; upregulation of nucleocytoplasmic transport
Parent terms: is a positive regulation of intracellular transport; is a regulation of nucleocytoplasmic transport
Regulates: positively regulates nucleocytoplasmic transport
Child terms with annotated genes: positive regulation of protein import into nucleus (23); positive regulation of protein export from nucleus (8); positive regulation of RNA export from nucleus (4); positive regulation of ribosomal subunit export from nucleus (1)
